oxidative stress resistance: decreased (KP1019)
Saccharomyces cerevisiae S288C, Saccharomyces Genome Database phenotype annotations

Parent terms: is a oxidative stress resistance: decreased

Genes whose perturbation gives this phenotype (3):
- DDC1 (Ddc1p): null, classical genetics, concentration required to inhibit growth by 50%, the IC50, is reduced from 6.8 to 3.0 μg/ml PMID:32329475
- DUN1 (serine/threonine protein kinase DUN1): null, classical genetics, concentration required to inhibit growth by 50%, the IC50, is reduced from 6.8 to 3.6 μg/ml PMID:32329475
- YAP1 (DNA-binding transcription factor YAP1): null, classical genetics PMID:32329475
